Kinase: TLK1 (tousled like kinase 1)
Organism: Homo sapiens
Source: KEA3, mentha library
Content: binding partners from mentha

Interacting proteins (32):
ASF1B INPP1 ASF1A UBE3C H3C12 TFCP2 YWHAE LUZP4 TPM3 DPPA4 PPP1CB AURKA LHX2 NFATC2 PTPN11 CHEK1 DYNLL1 HLF GPRASP3 NBN XPO7 BEND7 TLK2 SPATA1 RELCH
ELAVL1 DYNLL2 SNAP23 TLK1 MBP PAX6 BATF3
